Organism: Bos taurus
Source: Gene Ontology annotations
Aspect: molecular function
Evidence codes: IEA electronic annotation

Genes annotated directly: enables, IEA (6):
BCKDHA, DHTKD1, OGDH, OGDHL, PDHA1, PDHA2

Further genes annotated to more specific terms (2):
- BCKDHB (branched chain keto acid dehydrogenase E1 subunit beta)
- PDHB (pyruvate dehydrogenase E1 subunit beta)

GO term: oxidoreductase activity, acting on the aldehyde or oxo group of donors, disulfide as acceptor
Catalysis of an oxidation-reduction (redox) reaction in which an aldehyde or ketone (oxo) group acts as a hydrogen or electron donor and reduces a disulfide.
Identifier: GO:0016624
Synonyms: oxidoreductase activity, acting on the aldehyde or oxo group of donors, disulphide as acceptor
Parent terms: is a oxidoreductase activity, acting on the aldehyde or oxo group of donors
Child terms with annotated genes: branched-chain 2-oxo acid dehydrogenase activity (2); oxoglutarate dehydrogenase (succinyl-transferring) activity (2); pyruvate dehydrogenase (acetyl-transferring) activity (3)
